Gene list: PITAVASTATIN
Species: Homo sapiens
Database: Harmonizome dataset DGIdb Drug Targets 2026
Link: https://dgidb.org/results?searchType=drug&searchTerms=PITAVASTATIN
Set type: drug
Association: protein-drug associations by data aggregation and curation
Measurement: association by data aggregation

Genes (8):
HMGCR PCSK9 APOB LDLR HLA-DRB1 CYP3A5 CYP2C9 CYP3A4
